Organism: Homo sapiens
Source: Enrichr library Virus-Host PPI P-HIPSTer 2020
Set type: human proteins that interact, or are predicted to interact, with a virus or viral protein
Resource: http://phipster.org/

Genes (14):
STAT1, APP, UBC, DNAL4, BRCA1, STAT3, GRB2, AP2A1, ATM, PCK1, SRC, DYNLL2, DYNLL1, ESR1

Gene set: Human adenovirus 11+34 L3 23.7 kDa protein (gene: L3)
